# S-adenosylmethionine metabolic process (GO:0046500)

Organism: Drosophila melanogaster
Source: FlyEnrichr library GO Biological Process GeneRIF Predicted zscore
Set type: genes predicted for the term from their co-expression with genes already linked to it

Genes (29):
- AlaRS (Alanyl-tRNA synthetase)
- alpha-PheRS (Phenylalanyl-tRNA synthetase, alpha-subunit)
- bsf (bicoid stability factor)
- Dis3 (Dis3)
- Etl1 (Etl1)
- GlyRS (Glycyl-tRNA synthetase)
- Mcm2 (Minichromosome maintenance 2)
- msk (moleskin)
- Mvl (Malvolio)
- Naa15-16 (N(alpha)-acetyltransferase 15/16)
- Nap1 (Nucleosome assembly protein 1)
- Nbr (Nibbler)
- Ns1 (Nucleostemin 1)
- Ns2 (Nucleostemin 2)
- Nup154 (Nucleoporin 154kD)
- Nurf-38 (Nucleosome remodeling factor - 38kD)
- pds5 (precocious dissociation of sisters 5)
- pelo (pelota)
- PolG1 (DNA polymerase gamma subunit 1)
- Prat (Phosphoribosylamidotransferase)
- rasp (rasp)
- rig (rigor mortis)
- Sec61alpha (Sec61 alpha subunit)
- srl (spargel)
- Sym (Symplekin)
- TppII (Tripeptidyl-peptidase II)
- Tudor-SN (Tudor staphylococcal nuclease)
- Uggt (UDP-glucose-glycoprotein glucosyltransferase)
- vig2 (vig2)
